# positive regulation of endothelial cell migration

Organism: Macaca mulatta
Source: Gene Ontology annotations
Aspect: biological process
Evidence codes: IBA biological aspect of ancestor; IEA electronic annotation

Any process that increases the rate, frequency, or extent of the orderly movement of an endothelial cell into the extracellular matrix to form an endothelium.

Genes annotated directly (3):
- TEK (TEK receptor tyrosine kinase): involved in, IBA; IEA
- NRP1 (neuropilin 1): involved in, IBA; IEA
- ABL1 (ABL proto-oncogene 1, non-receptor tyrosine kinase): involved in, IEA; IBA

Genes annotated directly: involved in, IEA (38):
THBS1, FOXC2, SMOC2, GRN, WNT5A, ANXA3, PIK3CD, EGF, AGT, PRKD2, PTK2B, ATOH8, GFUS, VEGFA, RRAS, ETS1, PLPP3, FUT1, PRKCA, ZC3H12A, GPLD1, ITGB3, RIN2, AKT1, PIK3CG,
ANGPT4, CALR, PIK3CB, FGF1, TMEM201, BCAR1, SPARC, GATA3, PRKD1, KDR, FOXP1, ANGPT1, FLT4

Further genes annotated to more specific terms (35):
- ADAM17 (ADAM metallopeptidase domain 17)
- AKT3 (AKT serine/threonine kinase 3)
- ANXA1 (annexin A1)
- ATP5F1A (ATP synthase F1 subunit alpha)
- CD40 (CD40 molecule)
- FGF16 (fibroblast growth factor 16)
- FGF18 (fibroblast growth factor 18)
- FGFBP1 (fibroblast growth factor binding protein 1)
- FGFR1 (fibroblast growth factor receptor 1)
- GAB1 (GRB2 associated binding protein 1)
- GATA2 (GATA binding protein 2)
- GREM1 (gremlin 1, DAN family BMP antagonist)
- HDAC7 (histone deacetylase 7)
- HDAC9 (histone deacetylase 9)
- HIF1A (hypoxia inducible factor 1 subunit alpha)
- HMOX1 (heme oxygenase 1)
- HSPB1 (heat shock protein family B (small) member 1)
- JCAD (junctional cadherin 5 associated)
- LGMN (legumain)
- MAP2K3 (mitogen-activated protein kinase kinase 3)
- MET (MET proto-oncogene, receptor tyrosine kinase)
- NOS3 (nitric oxide synthase 3)
- P2RX4 (purinergic receptor P2X 4)
- PDGFB (platelet derived growth factor subunit B)
- PDPK1 (3-phosphoinositide dependent protein kinase 1)
- PIK3C2A (phosphatidylinositol-4-phosphate 3-kinase catalytic subunit type 2 alpha)
- PLCG1 (phospholipase C gamma 1)
- PLK2 (polo like kinase 2)
- RHOJ (ras homolog family member J)
- SIRT1 (sirtuin 1)
- SP1 (Sp1 transcription factor)
- SRPX2 (sushi repeat containing protein X-linked 2)
- STAT5A (signal transducer and activator of transcription 5A)
- TGFB1 (transforming growth factor beta 1)
- TGFBR3 (transforming growth factor beta receptor 3)

Identifier: GO:0010595
Parent terms: is a regulation of endothelial cell migration; is a positive regulation of cell migration
Regulates: positively regulates endothelial cell migration
Child terms with annotated genes: positive regulation of blood vessel endothelial cell migration (44); positive regulation of endothelial cell chemotaxis (12)
